PMC4671004 F1
Homo sapiens, Enrichr library PFOCR Pathways 2023

Study: PMC4671004
Set type: genes read from a pathway figure of a published paper
Resource: https://pfocr.wikipathways.org/

Genes (10):
BAK1, BAX, BCL2, DGKA, EGFR, MCL1, MLST8, MTOR, PDE4A, RICTOR
